Gene list: EPI-1236-1 (MAP2K2)
Species: Homo sapiens
Database: Harmonizome dataset NURSA Protein Complexes
Set type: protein complex
Association: protein-protein complex associations by identification of protein in complex recovered using IP-MS
Measurement: protein complex by immuno-precipitation followed by mass spectrometry

Genes (77):
H4C1, HSPA5, TUBB4B, DCD, MAP2K2, PTBP1, HSPA1B, PARP1, CSTA, RAB33B, DSG1, GTF2IRD2B, TUBB6, TARDBP, NUMA1, ACTG2, LCN1, PIP, FLNA, TUBA3E, EIF4A2, HNRNPK, RUVBL2, RBBP4, EEF1A1,
LMNA, RUVBL1, TUBB7P, ENO1, JUP, HSPA1L, MAD1L1, PCBP1, PRDX1, AZGP1, KHSRP, CCT2, GTF2I, HSPB1, HSPA2, TUBA1C, GAPDH, PHB1, TUBB2A, DSP, UBQLN1, TPI1, PCBP2, EEF1A2, TUBB,
HSPA6, HSP90AB1, PPIB, LYZ, UBQLN4, EEF1G, H2BC10, VIM, PRPF19, UBA52, H2AC7, TRIP13, ACTG1, PDCD10, ALDOA, DDX17, NDRG1, HSPA8, CCT8, EEF1B2, HSP90AA1, TKT, APOD, ATP5F1B, RBBP7,
PHB2, CRBN
